# 1-phosphatidylinositol-4-phosphate 5-kinase activity (GO:0016308)

Organism: Mus musculus
Source: miEAA, GO Annotations indirect mature

microRNAs (6):
- mmu-miR-124-3p
- mmu-miR-324-3p
- mmu-miR-340-5p
- mmu-miR-590-3p
- mmu-miR-758-3p
- mmu-miR-9-5p
